Organism: Homo sapiens
Source: Enrichr library DisGeNET
Set type: genes associated with a disease
Resource: https://www.disgenet.org

Genes (14):
- KRT16 (keratin 16)
- IGHV1-12 (immunoglobulin heavy variable 1-12 (pseudogene))
- TP53 (tumor protein p53)
- MTOR (mechanistic target of rapamycin kinase)
- PKD1 (polycystin 1, transient receptor potential channel interacting)
- KRT6A (keratin 6A)
- RORA (RAR related orphan receptor A)
- APC (APC regulator of Wnt signaling pathway)
- PTGS2 (prostaglandin-endoperoxide synthase 2)
- KRT17 (keratin 17)
- PAX2 (paired box 2)
- VDR (vitamin D receptor)
- PKD2 (polycystin 2, transient receptor potential cation channel)
- KRT6B (keratin 6B)

Gene list: Epithelial cyst
